L-type sensillum L9
Drosophila melanogaster, Alliance of Genome Resources curated wild-type expression

Posteriormost of the medially-located L-type sensilla of the labellum (Hiroi et al., 2002).

Identifier: FBbt:00100077
Parent terms: is a large labellar taste bristle

Genes expressed here (9):
- Gr64e (Gustatory receptor 64e): (adult stage, in situ reporter)
- Ir94e (Ionotropic receptor 94e): (adult stage, in situ reporter) PMID:25123314
- Gr61a (Gustatory receptor 61a): (adult stage, in situ reporter)
- Gr39a (Gustatory receptor 39a): (adult stage, in situ reporter); (adult stage, in situ reporter) PMID:21262465
- Gr28a (Gustatory receptor 28a): (adult stage, in situ reporter) PMID:21262465; (adult stage, in situ reporter)
- Gr59b (Gustatory receptor 59b): (adult stage, in situ reporter) PMID:12362054
- Gr64f (Gustatory receptor 64f): (adult stage, in situ reporter)
- Gr5a (Gustatory receptor 5a): (adult stage, in situ reporter)
- Ir56d (Ionotropic receptor 56d): (adult stage, in situ reporter) PMID:25123314
